Organism: Homo sapiens
Source: Enrichr library Jensen DISEASES
Set type: genes associated with a disease
Resource: http://diseases.jensenlab.org/

Genes (22):
CD19, ITK, BMX, CD79B, CD79A, CXCL12, SRC, BTK, LRRC8B, VPREB1, TXK, PLEK, CXCR4, LCP2, SH2D1A, LRRC8A, CD40LG, CD81, CD38, LRBA, SLAMF1, PLCG2

Gene set: Agammaglobulinemia
